# MP_ABNORMAL_BRANCHING_INVOLVED_IN_URETERIC_BUD_MORPHOGENESIS

Organism: Mus musculus
Source: MSigDB 2026.2.Mm, Mammalian Phenotype Ontology

anomaly in the process in which the branching structure of the ureteric bud is generated and organized

Members (45):
Atmin, Bag6, Bcl2, Btbd7, Cdh4, Ctnnbip1, Dchs1, Dlg1, Emx2, Fat4, Fgf7, Fgfrl1, Foxd1, Fras1, Gdf11, Gdnf, Gen1, Gfra1, Gpc3, Greb1l, Grem1, Hs2st1, Ilk, Itga8, Kif26b,
Lama5, Lgr4, Lrp4, Mmp14, Mmp17, Notch2, Npnt, Parva, Pax2, Pbx1, Plxnb1, Plxnb2, Ret, Sall1, Six2, Spry1, Tcf21, Trps1, Wnt11, Wnt9b

Exact source: MP:0010981
